Organism: Homo sapiens
Source: Enrichr library Rare Diseases GeneRIF ARCHS4 Predictions
Set type: genes associated with a disease
Resource: https://www.ncbi.nlm.nih.gov/gene/about-generif

Genes (200):
ABCD1, ACSL1, ADAM8, ADGRE2, ADORA2A, ADPRH, AMPD3, ANXA11, AP5B1, APOBR, APOL3, AQP9, ARAP1, ARHGAP27, ARHGAP31, ARHGEF11, ARHGEF2, ARRB2, BCL3, C1QC, C3AR1, C5AR1, CASP5, CCR1, CCR5,
CCRL2, CD14, CD163, CD274, CD4, CD40, CD68, CEBPB, CHMP4B, CLEC4E, CMPK2, CSF2RB, CTSB, CTSH, CTSS, CTSZ, CYBA, CYBB, CYTH1, CYTH4, DHX58, DRAM1, EFHD2, EHBP1L1, EHD1,
ELF4, ELL, EMILIN2, FCER1G, FCGRT, FGR, FMNL1, GBP1, GBP2, GMIP, GNAI2, GPR132, GPR84, GPSM3, GRAMD1A, GRINA, GRN, HCK, HCLS1, HELZ2, HK3, HLA-A, HLA-B, HLA-DRB1, HLA-E,
ICAM1, IER3, IFI30, IFIT3, IFNGR2, IL10RA, IL15RA, IL1RN, IL4R, IRAK2, IRF1, IRF5, IRF7, ITGAX, LACTB, LAMP1, LAP3, LAPTM5, LCP2, LGALS9, LILRA3, LILRA6, LILRB1, LILRB2, LILRB3,
LILRB4, LITAF, LRP10, LYN, MAN2B1, MAP2K3, MAPKAPK2, METRNL, MGAT1, MMP19, MOB3C, MSC, MVP, MX2, MYO9B, NADK, NCF1, NCF1B, NCF1C, NCF2, NFKB1, NFKB2, NFKBIE, NINJ1, NOD2,
NPL, NUCB1, OAS1, OAS2, OASL, OGFR, OSCAR, PARP10, PARP12, PFKFB3, PIK3AP1, PIK3R5, PILRA, PIM3, PLAUR, PLEKHM2, PLEKHO1, PLEKHO2, PML, PPP1R18, PRKCD, PSAP, PTAFR, PTPN1, RAB35,
RAPGEF1, RELB, RHOG, RNF19B, RPS6KA1, SBNO2, SECTM1, SH3BP1, SIGLEC1, SIGLEC9, SIRPA, SLAMF7, SLC15A3, SLC2A6, SLC43A2, SOCS3, SOD2, SPHK1, SPI1, SQOR, SRC, STAT6, STK40, STX11, STXBP2,
TAP1, TCIRG1, TGFB1, THEMIS2, TICAM1, TLR2, TLR8, TMBIM1, TMEM127, TNF, TNFAIP2, TNFRSF14, TNFRSF1B, TNIP1, TOM1, TRAF1, TRIM25, TYMP, TYROBP, UNC93B1, VASP, VAV1, WAS, ZC3H12A, ZNFX1

Gene list: Infective myositis
